Organism: Saccharomyces cerevisiae S288C
Source: Alliance of Genome Resources disease annotations
Evidence codes: IEA electronic annotation; ISS sequence or structural similarity

Associated genes (5):
- GTT2 (glutathione transferase GTT2): implicated via orthology, IEA based on GSTT1 (Hsa)
- HMX1 (Hmx1p): marker via orthology, IEA based on Hmox1 (Rno)
- SCH9 (serine/threonine protein kinase SCH9): marker via orthology, IEA based on AKT1 (Hsa)
- SEC14 (phosphatidylinositol/phosphatidylcholine transfer protein SEC14): implicated, ISS based on SEC14L4 (Hsa) PMID:39525030
- TEP1 (putative phosphatidylinositol-3,4,5-trisphosphate 3-phosphatase): implicated via orthology, IEA based on PTEN (Hsa)

Further genes annotated to more specific terms (37):
- JHD2 (histone demethylase)
- SPE1 (ornithine decarboxylase SPE1)
- ESBP6 (Esbp6p)
- PTP3 (tyrosine protein phosphatase PTP3)
- PRE3 (proteasome core particle subunit beta 1)
- MSH2 (mismatch repair ATPase MSH2)
- DAP2 (dipeptidyl aminopeptidase)
- FKH1 (forkhead family transcription factor FKH1)
- SOD2 (superoxide dismutase SOD2)
- CDC15 (serine/threonine protein kinase CDC15)
- EST2 (telomerase reverse transcriptase)
- MLH1 (mismatch repair ATPase MLH1)
- SET4 (Set4p)
- GIS1 (histone demethylase GIS1)
- VPS30 (beclin 1)
- GCN5 (histone acetyltransferase GCN5)
- STE13 (Ste13p)
- BUD2 (GTPase-activating protein BUD2)
- ERG5 (C-22 sterol desaturase)
- CYC8 (transcription regulator CYC8)
- MCH4 (Mch4p)
- CRM1 (exportin CRM1)
- TSC11 (TORC2 complex subunit TSC11)
- CEF1 (Cef1p)
- MUP1 (Mup1p)
- PDH1 (putative 2-methylcitrate dehydratase)
- MGT1 (methylated-DNA--protein-cysteine methyltransferase)
- TEL1 (DNA-binding protein kinase TEL1)
- RPH1 (Rph1p)
- ENV9 (Env9p)
- IDP3 (isocitrate dehydrogenase (NADP(+)) IDP3)
- NMA111 (Nma111p)
- PTP1 (tyrosine protein phosphatase PTP1)
- SWT21 (Swt21p)
- IDP2 (isocitrate dehydrogenase (NADP(+)) IDP2)
- SET3 (histone-binding protein SET3)
- RAD10 (DNA repair protein RAD10)

Disease: esophageal cancer
A gastrointestinal system cancer that is located in the esophagus.
Identifier: DOID:5041
Synonyms: esophagus cancer; malignant tumor of esophagus
Parent terms: is a gastrointestinal system cancer; is a Esophageal Neoplasms
Child terms with annotated genes: esophageal carcinoma (39)
